ncor1
Homo sapiens, Harmonizome dataset GeneRIF Biological Term Annotations

nuclear receptor corepressor 1. This gene encodes a protein that mediates ligand-independent transcription repression of thyroid-hormone and retinoic-acid receptors by promoting chromatin condensation and preventing access of the transcription machinery. It is part of a complex which also includes histone deacetylases and transcriptional regulators similar to the yeast protein Sin3p. This gene is located between the Charcot-Marie-Tooth and Smith-Magenis syndrome critical regions on chromosome 17. Alternate splicing results in multiple transcript variants. Pseudogenes of this gene are found on chromosomes 17 and 20.[provided by RefSeq, Jun 2010] (NCBI Entrez Gene Database, 9611)

Set type: biological term
Association: gene-biological term associations from literature-supported statements describing functions of genes
Measurement: association by literature curation

Genes (11):
- HAS2 (hyaluronan synthase 2)
- HDAC1 (histone deacetylase 1)
- HDAC2 (histone deacetylase 2)
- HDAC3 (histone deacetylase 3)
- HLCS (holocarboxylase synthetase)
- NCOR1 (nuclear receptor corepressor 1)
- NCOR2 (nuclear receptor corepressor 2)
- PPARG (peroxisome proliferator activated receptor gamma)
- SERPINF1 (serpin family F member 1)
- THRA (thyroid hormone receptor alpha)
- THRB (thyroid hormone receptor beta)
